# POZ domain binding

Organism: Homo sapiens
Source: Gene Ontology annotations
Aspect: molecular function
Evidence codes: IDA direct assay; IEA electronic annotation

Binding to a POZ (poxvirus and zinc finger) domain of a protein, a protein-protein interaction domain found in many transcription factors.

Genes annotated directly (4):
- ATXN1 (ataxin 1): enables, IEA
- ATXN1L (ataxin 1 like): enables, IEA
- CUL3 (cullin 3): enables, IDA (has input KLHL36; has input KLHL3; has input KLHL21; has input GMCL2; has input KLHL13) PMID:14528312; IDA PMID:19261606
- ZBTB21 (zinc finger and BTB domain containing 21): enables, IDA (has input ZBTB21) PMID:15629158

Identifier: GO:0031208
Synonyms: broad-complex, tramtrack, and bric-a-brac domain binding; BTB domain
Parent terms: is a protein domain specific binding
